# Strabismus

Organism: Homo sapiens
Source: DisGeNET, all sources
Class: Disease or Syndrome

Score 0.1 to 0.3 (682):
TUBB3, CACNA1F, CHN1, CTNNB1, TRPM1, OPHN1, PAX3, PLA2G6, PHOX2B, SETX, AHI1, CHD7, GATAD2B, FKRP, MTRFR, ADAT3, EBF3, ABCB7, ACO2, ACOX1, ADSL, JAG1, AKT1, ALX3, SLC25A4,
ARL3, ARVCF, ASCL1, ATM, RERE, ATP2B3, ALDH7A1, ATP6V1A, ATP6V1E1, ATR, BBS1, BCS1L, FOXL2, BRCA1, BRAF, BRCA2, CA8, CACNA1A, CACNA1B, CAMK2A, CAMK2B, CDC42, CDH3, CDH11, CHAT,
CHD3, LYST, CHRNA7, CHRNE, CHRNG, ERCC8, CLCN4, COL11A1, COL11A2, COMT, COX10, COX15, CRYAA, CTBP1, CYP1B1, DDB2, DDOST, DGUOK, DHCR7, DHCR24, DHODH, CYB5R3, DKC1, DLG3, SARDH,
DMPK, DYNC1H1, DVL1, DVL3, ECHS1, EIF2S3, ELN, ERCC2, ERCC3, ERCC4, ERCC5, ERCC6, ERF, EVC, EXT2, EZH2, FANCA, FANCC, FANCD2, FANCE, ACSL4, BPTF, FANCB, FANCF, FANCG,
FBN1, FKTN, FGD1, FGF3, FGF8, FGF14, FGFR1, FGFR3, FGFR2, FOXG1, FOXC1, FOXE3, FLI1, FLII, FLNA, FMR1, MTOR, FZD2, GABRD, GALC, GAS1, GATA4, GBA1, GFPT1, GGCX,
GJA1, GK, GLI1, GLI2, GNAO1, GNAQ, GNAS, GNAT1, GNB1, GNB3, GP1BB, GRIA4, GRIN1, GRM6, GTF2I, H1-4, H3-3A, HNRNPU, HOXA13, HRAS, HSD17B4, HSPD1, HSPG2, IGF1R, RBPJ,
KCNA1, KRAS, L1CAM, LAMB2, LBR, LETM1, LIG4, LIMK1, MAB21L1, SMAD4, MC1R, MDH2, MECP2, MEF2C, MITF, KMT2A, MT-ND1, MT-ND2, MT-ND3, TRIM37, MYH3, MYO5A, NAGA, NDP, NDUFA1,
NDUFA2, COXFA4, NDUFA6, NDUFA9, NDUFA10, NDUFB3, NDUFB9, NDUFB10, NDUFS1, NDUFS2, NDUFS3, NDUFV1, NDUFS4, NDUFS6, NDUFS8, NDUFV2, NEUROD2, NFIX, NHS, NODAL, NONO, NOTCH1, NPHP1, NRAS, ROR2,
GPR143, OCA2, OCRL, OPA1, ORC1, OTX2, PAH, PAX2, PAX6, PBX1, PDE6B, PDHA1, PEX1, PEX6, PEX10, PEX12, PEX13, PEX14, PITX2, PMM2, POU3F4, PPP2R5D, PRKAR1A, MAP2K1, MAP2K2,
PTCH1, PTEN, PTPN11, PURA, PEX19, PEX2, PEX5, PYCR1, ALDH18A1, QARS1, RAD21, RAD51, RAD51C, RAF1, RAP1A, RAP1B, RASA2, DPF2, RET, REV3L, RFC2, RHO, GRK1, RIT1, RMRP,
RPS6KA3, RPS19, RRAS, RREB1, SAG, SALL1, SCN2A, SDHA, SHH, SIM1, SIX3, SKI, SLC2A1, SMARCA4, SMARCB1, SMARCC2, SMARCE1, SON, SOS1, SOS2, SOX2, SOX3, SOX4, SOX5, SOX11,
SPTBN2, SSR4, ELOVL4, CDKL5, STXBP1, ABCC8, SURF1, VAMP1, SYT1, TAF1, MAP3K7, TBX1, TBX15, TCF4, TCF12, TCF20, TCOF1, CRIPTO, TFAP2A, TFAP2B, NR2F1, TGFBI, TGIF1, TRIO, HIRA,
TWIST1, TYR, TYRP1, UBA1, UBE2A, UBE3A, UFD1, SLC35A2, KDM6A, VLDLR, BEST1, CLIP2, WHCR, NSD2, NELFA, WNT5A, XPA, XPC, XRCC2, YY1, ZIC1, ZIC2, ZBTB16, BRPF1, USP7,
KAT6A, SHOC2, KMT2D, GDF5, LZTR1, USP9X, KDM5C, SMC1A, ARID1A, CDC45, PRSS12, PPM1D, PEX3, KCNAB2, IKBKG, AP3B1, CASK, CDK13, PTCH2, MPDZ, PEX11B, SUCLA2, DPM1, DPM2, HESX1,
SGPL1, MCM3AP, AP1S2, CACNA1G, HERC2, FOXH1, AP3D1, BAZ1B, PIGQ, SMC3, CTDP1, FIBP, AP4M1, ARHGEF2, SLC24A1, LARGE1, RAB11B, NOG, CACNA2D2, ADGRG1, TRIP12, TRIP11, LONP1, NRXN1, RECQL4,
PEX16, PIGL, TBX4, MPDU1, POLR1C, GTF2IRD1, SEC24C, SEMA3E, CEP104, FRMPD4, TMEM94, KIAA0586, ZEB2, ARNT2, KIF14, MAFB, AMMECR1, MED12, SLC12A6, DNM1L, HUWE1, PQBP1, LRPPRC, BCAP31, LPAR6,
ALG3, CD96, APC2, YAP1, MAD2L2, PIBF1, COG5, SLC9A6, DEAF1, POMT1, MAB21L2, CTCF, FARS2, CLDN16, AP4B1, YME1L1, PLK4, RAI1, KDM5B, GJB6, CPLX1, SRCAP, PNPLA6, CLP1, TLK2,
MID2, AP4S1, ERLIN2, PLPBP, HPS5, TREX1, PNKP, MRAS, PUF60, DHX30, MAST1, ZNF423, IQSEC2, SPART, POGZ, PLXND1, MAPK8IP3, PACS2, KATNIP, DDHD2, CAMTA1, AGTPBP1, SATB2, RPGRIP1L, NEDD4L,
SYNE1, SPECC1L, MED13L, ADNP, ATP13A2, AP4E1, MACF1, KAT6B, PIK3R5, ATP6V0A2, LEMD3, KCNE5, NIPBL, NDUFAF3, SIN3A, SH2B1, TMEM98, CNTNAP2, AUTS2, IFT54, FBXL3, HIBCH, TBL2, B9D1, FOXP1,
TUBGCP4, DLL1, SETD2, NDUFAF4, UBE2T, ANKRD11, HOOK2, GMPPB, ALG6, POMT2, SLC25A24, NSDHL, CDON, EXOSC3, GMNN, YARS2, NDUFA13, POLR1D, MLXIPL, ABHD5, NDUFAF1, ZDHHC9, SLC45A2, TACO1, GLRX5,
PIGP, CCDC174, TMEM216, TIMMDC1, PHF21A, WAC, DACT1, ACTL6B, TMEM138, LARP7, LIPT1, PIGT, DYNC2LI1, SUFU, ATP8A2, INPP5K, BCL11A, FGFRL1, PRMT7, TMCO1, NDUFB11, MAGEL2, DLL4, NSUN2, NCAPG2,
MKS1, ADPRS, PHIP, FANCL, RFWD3, SETD5, FANCI, FOXRED1, POMGNT1, OSGEP, PEX26, PACS1, FRMD4A, HHAT, NUP133, AGK, NGLY1, ERMARD, MCTP2, VPS11, CPAP, TMEM126B, HDAC8, ZC4H2, NDUFA12,
KLHL7, INPP5E, KIF15, COQ8A, CABP4, GJC2, SALL4, THOC2, MCOLN1, TBC1D24, SHROOM4, ARID1B, ARHGAP31, PCDH19, HACE1, CC2D2A, DOCK6, FANCM, MPP4, NYX, ALX4, TRAPPC11, PIEZO2, PRDM16, SLC39A8,
IFIH1, NSD1, NXN, SIL1, PORCN, TMEM237, RSRC2, CPLANE1, COLEC11, NDUFAF5, CCDC28B, FA2H, TMEM231, TCTN1, PALB2, SLC25A22, SNIP1, HPS6, EHMT1, CSPP1, TCTN2, L2HGDH, CEP290, TTI2, FBXO11,
ARMC9, NUBPL, WDR26, SLC19A3, COL18A1, ASXL3, SLC2A10, TRIM8, MED25, PUS3, MFRP, CDCA7, BRIP1, BLTP1, ANTXR1, POMK, RNF135, SLX4, NKX6-2, COL25A1, SLC9A7, WDR73, DISP1, PIGY, SHANK3,
TUBGCP6, UBE3B, RSPRY1, TMEM67, RFT1, NDUFAF2, STRADA, CACNA2D4, CEP41, KRT71, SCAMP4, CHST14, RAB39B, TWIST2, KRT74, TRAPPC6B, MTFMT, WDR81, NDUFA11, DMBX1, NAXE, PROKR2, EVC2, NDUFAF6, A2ML1,
KRT25, B3GALNT2, CLDN19, SIK1, CEP120, VPS13B, ARX, ASXL1, ARID2, UBR1, FCSK, LIPH, ARL13B, HYLS1, JMJD1C, NALCN, CHAMP1, KANSL1, SLC13A5, LAMA1, UNC80, EOGT, SLC6A19, LRIT3, TUBB2B,
NDUFS7, NHLRC2, KIF7, ALG11, GPR179, PRSS56, PET100

Score below 0.1, mostly text-mined (34):
- VANGL2 (VANGL planar cell polarity protein 2)
- KIF21A (kinesin family member 21A)
- VANGL1 (VANGL planar cell polarity protein 1)
- PHOX2A (paired like homeobox 2A)
- AXL (AXL receptor tyrosine kinase)
- BCHE (butyrylcholinesterase)
- CRYBB1 (crystallin beta B1)
- TOR1A (torsin family 1 member A)
- ERG (ETS transcription factor ERG)
- FOXC2 (forkhead box C2)
- GDF1 (growth differentiation factor 1)
- HOXB1 (homeobox B1)
- HTC2 (hypertrichosis 2 (generalized, congenital))
- NEB (nebulin)
- PDE6G (phosphodiesterase 6G)
- PLXNA2 (plexin A2)
- PSG9 (pregnancy specific beta-1-glycoprotein 9)
- OPN1LW (opsin 1, long wave sensitive)
- RNH1 (ribonuclease/angiogenin inhibitor 1)
- SCN4A (sodium voltage-gated channel alpha subunit 4)
- TSHR (thyroid stimulating hormone receptor)
- VIP (vasoactive intestinal peptide)
- ALDH5A1 (aldehyde dehydrogenase 5 family member A1)
- CRLF1 (cytokine receptor like factor 1)
- ECEL1 (endothelin converting enzyme like 1)
- VPS4B (vacuolar protein sorting 4 homolog B)
- PPP1R13L (protein phosphatase 1 regulatory subunit 13 like)
- SHC3 (SHC adaptor protein 3)
- RNF111 (ring finger protein 111)
- NPLOC4 (NPL4 homolog, ubiquitin recognition factor)
- SNX27 (sorting nexin 27)
- TSPAN10 (tetraspanin 10)
- FRMD7 (FERM domain containing 7)
- OSCAR (osteoclast associated Ig-like receptor)

UMLS: C0038379
